GO term: DNA damage response
Species: Candidozyma auris
Database: Gene Ontology annotations
Description: Any process that results in a change in state or activity of a cell (in terms of movement, secretion, enzyme production, gene expression, etc.) as a result of a stimulus indicating damage to its DNA from environmental insults or errors during metabolism.
Identifier: GO:0006974
Synonyms: cellular DNA damage response; cellular response to DNA damage stimulus; response to genotoxic stress
Parent terms: is a cellular response to stress
Child terms with annotated genes: DNA repair (129); DNA damage tolerance (5); signal transduction in response to DNA damage (16); DNA repair-dependent chromatin remodeling (1)
Aspect: biological process
Evidence codes: IEA electronic annotation

Genes annotated directly: acts upstream of or within, IEA (11):
B9J08_000639, B9J08_000790, B9J08_001109, B9J08_001220, B9J08_001868, B9J08_002059, B9J08_002072, B9J08_003368, B9J08_005074, CJI97_001386, RTT109

Further genes annotated to more specific terms (143):
- B9J08_000046
- B9J08_000113
- B9J08_000162
- B9J08_000355
- B9J08_000412
- B9J08_000437
- B9J08_000573
- B9J08_000741
- B9J08_000880
- B9J08_000904
- B9J08_000907
- B9J08_000922
- B9J08_000961
- B9J08_001075
- B9J08_001105
- B9J08_001159
- B9J08_001209
- B9J08_001258
- B9J08_001355
- B9J08_001501
- B9J08_001693
- B9J08_001791
- B9J08_001825
- B9J08_001960
- B9J08_002023
- B9J08_002025
- B9J08_002051
- B9J08_002103
- B9J08_002197
- B9J08_002322
- B9J08_002385
- B9J08_002415
- B9J08_002497
- B9J08_002569
- B9J08_002571
- B9J08_002647
- B9J08_002675
- B9J08_002724
- B9J08_002752
- B9J08_002845
- B9J08_002875
- B9J08_002890
- B9J08_003145
- B9J08_003272
- B9J08_003338
- B9J08_003454
- B9J08_003457
- B9J08_003535
- B9J08_003574
- B9J08_003586
- B9J08_003589
- B9J08_003740
- B9J08_003761
- B9J08_003814
- B9J08_003855
- B9J08_003862
- B9J08_003938
- B9J08_004044
- B9J08_004166
- B9J08_004253
- B9J08_004262
- B9J08_004265
- B9J08_004301
- B9J08_004307
- B9J08_004463
- B9J08_004568
- B9J08_004596
- B9J08_004726
- B9J08_004736
- B9J08_004917
- B9J08_005013
- B9J08_005058
- B9J08_005065
- B9J08_005144
- B9J08_005241
- B9J08_005256
- B9J08_005291
- B9J08_005411
- B9J08_005412
- B9J08_005418
- B9J08_005496
- B9J08_005515
- CJI97_000052
- CJI97_000099
- CJI97_000412
- CJI97_000447
- CJI97_000516
- CJI97_000922
- CJI97_000980
- CJI97_001261
- CJI97_001370
- CJI97_001397
- CJI97_001447
- CJI97_001498
- CJI97_001530
- CJI97_002113
- CJI97_002115
- CJI97_002214
- CJI97_002221
- CJI97_002242
- CJI97_002456
- CJI97_002724
- CJI97_002806
- CJI97_002901
- CJI97_002932
- CJI97_002946
- CJI97_003055
- CJI97_003084
- CJI97_003175
- CJI97_003260
- CJI97_003528
- CJI97_003531
- CJI97_003611
- CJI97_003659
- CJI97_004230
- CJI97_004316
- CJI97_004328
- CJI97_004369
- CJI97_004488
- CJI97_004489
- CJI97_004509
- CJI97_004596
- CJI97_004661
- CJI97_004744
- CJI97_004884
- CJI97_005001
- CJI97_005136
- CJI97_005149
- CJI97_005197
- CJI97_005338
- CJI97_005375
- CJI97_005394
- CJI97_005440
- CJI97_005459
- CJI97_005481
- CJI97_005494
- CJI97_005578
- MEC1 (protein kinase MEC1)
- MEC3 (Mec3p)
- RAD18 (E3 ubiquitin-protein ligase RAD18)
- RAD23 (Rad23p)
- RAD51 (recombinase RAD51)
- RAD52 (recombinase RAD52)
